Organism: Homo sapiens
Source: Enrichr library DisGeNET
Set type: genes associated with a disease
Resource: https://www.disgenet.org

Genes (27):
FANCF, GLI3, BRCA2, FANCG, PALB2, ERCC4, FANCE, BRIP1, CHD7, FANCL, FANCC, FANCD2, VEGFA, FANCA, FANCI, RAD51C, TEF, SLX4, NOG, FANCM, FANCB, MYCN, SOX2, SHOX, SHH,
GLI2, MID1

Set: Esophageal atresia with or without tracheoesophageal fistula
